hyperostosis
Mus musculus, Alliance of Genome Resources disease annotations

A bone remodeling disease that results in an abnormal growth of located in bone.

Identifier: DOID:205
Synonyms: Bone Hypertrophies; Bone Hypertrophy; Hyperostoses; hypertrophy of bone
Parent terms: is a bone remodeling disease
Child terms with annotated genes: sclerosteosis (2); SOST-related sclerosing bone dysplasia (2); Worth syndrome (1); exostosis (8); Caffey disease (3); Paget disease of bone (18); diffuse idiopathic skeletal hyperostosis (1)
Evidence codes: IEA electronic annotation

Associated genes (1):
- Gja1 (gap junction protein, alpha 1): implicated via orthology, IEA based on GJA1 (Hsa)

Further genes annotated to more specific terms (34):
- Anxa11 (annexin A11)
- Col1a1 (collagen, type I, alpha 1)
- Egf (epidermal growth factor)
- Ext1 (exostosin glycosyltransferase 1)
- Ext2 (exostosin glycosyltransferase 2)
- Extl1 (exostosin-like glycosyltransferase 1)
- Extl3 (exostosin-like glycosyltransferase 3)
- Fam111a (family with sequence similarity 111, member A)
- Gh (growth hormone)
- Hnrnpa1 (heterogeneous nuclear ribonucleoprotein A1)
- Hnrnpa2b1 (heterogeneous nuclear ribonucleoprotein A2/B1)
- Hnrnpa3 (heterogeneous nuclear ribonucleoprotein A3)
- Hnrnpab (heterogeneous nuclear ribonucleoprotein A/B)
- Igf1 (insulin-like growth factor 1)
- Inpp5d (inositol polyphosphate-5-phosphatase D)
- Lrp4 (low density lipoprotein receptor-related protein 4)
- Lrp5 (low density lipoprotein receptor-related protein 5)
- Msi1 (musashi RNA-binding protein 1)
- Msi2 (musashi RNA-binding protein 2)
- Optn (optineurin)
- Pfn1 (profilin 1)
- Psmc5 (protease (prosome, macropain) 26S subunit, ATPase 5)
- Pth1r (parathyroid hormone 1 receptor)
- Ptpn11 (protein tyrosine phosphatase, non-receptor type 11)
- Rr20
- Slc29a1 (solute carrier family 29 (nucleoside transporters), member 1)
- Sost (sclerostin)
- Sqstm1 (sequestosome 1)
- Tbce (tubulin-specific chaperone E)
- Tnf (tumor necrosis factor)
- Tnfrsf11a (tumor necrosis factor receptor superfamily, member 11a, NFKB activator)
- Tnfrsf11b (tumor necrosis factor receptor superfamily, member 11b (osteoprotegerin))
- Vcp (valosin containing protein)
- Zfp687 (zinc finger protein 687)
